cohesin unloader activity
Sus scrofa, Gene Ontology annotations

Facilitating a conformational change to unload a cohesin complex from sister chromatids.

Identifier: GO:0140670
Synonyms: cohesin unloading activity
Parent terms: is a catalytic activity, acting on DNA
Aspect: molecular function
Evidence codes: IBA biological aspect of ancestor

Genes annotated directly (2):
- LOC102159861 (sister chromatid cohesion protein PDS5 homolog A): enables, IBA
- PDS5B (PDS5 cohesin associated factor B): enables, IBA
